microRNA set: muscle thin filament tropomyosin
Species: Homo sapiens
Database: miEAA, miRPathDB GO Cellular component mature

microRNAs (5):
- hsa-miR-1-3p
- hsa-miR-133a-3p
- hsa-miR-3148
- hsa-miR-497-5p
- hsa-miR-6510-5p
